colony appearance: normal (part 4 of 4)
Candida albicans SC5314, Candida Genome Database phenotype annotations

The appearance of colonies of cells growing on a solid substrate.

Child terms with annotated genes: colony appearance: normal (sodium) (1)

Genes whose perturbation gives this phenotype, continued:
- CAALFM_C700260CA: null, homozygous diploid, systematic mutation set, solid Spider medium, Morphology (M) score represents relative sizes of central and peripheral regions of colony PMID:20543849
- CAALFM_CR02930WA: null, homozygous diploid, systematic mutation set, solid Spider medium, Morphology (M) score represents relative sizes of central and peripheral regions of colony PMID:20543849
- TEA1: null, homozygous diploid, systematic mutation set, solid Spider medium, Morphology (M) score represents relative sizes of central and peripheral regions of colony PMID:20543849
- SLD1: null, homozygous diploid, systematic mutation set, solid Spider medium, Morphology (M) score represents relative sizes of central and peripheral regions of colony PMID:20543849
- CAALFM_C307670WA: null, homozygous diploid, systematic mutation set, solid Spider medium, Morphology (M) score represents relative sizes of central and peripheral regions of colony PMID:20543849
- CAALFM_CR02510WA: null, homozygous diploid, systematic mutation set, solid Spider medium, Morphology (M) score represents relative sizes of central and peripheral regions of colony PMID:20543849
- CAALFM_C400290CA: null, homozygous diploid, systematic mutation set, solid Spider medium, Morphology (M) score represents relative sizes of central and peripheral regions of colony PMID:20543849
- ZCF6: null, homozygous diploid, systematic mutation set, solid Spider medium, Morphology (M) score represents relative sizes of central and peripheral regions of colony PMID:20543849
- PRR2: null, homozygous diploid, systematic mutation set, solid Spider medium, Morphology (M) score represents relative sizes of central and peripheral regions of colony PMID:20543849
- CAALFM_C301180CA: null, homozygous diploid, systematic mutation set, solid Spider medium, Morphology (M) score represents relative sizes of central and peripheral regions of colony PMID:20543849
- TYE7: null, homozygous diploid, systematic mutation set, solid Spider medium, Morphology (M) score represents relative sizes of central and peripheral regions of colony PMID:20543849
- CAALFM_CR06310WA: null, homozygous diploid, systematic mutation set, solid Spider medium, Morphology (M) score represents relative sizes of central and peripheral regions of colony PMID:20543849
- CHT4: null, homozygous diploid, systematic mutation set, solid Spider medium, Morphology (M) score represents relative sizes of central and peripheral regions of colony PMID:20543849
- MNN15: null, homozygous diploid, systematic mutation set, solid Spider medium, Morphology (M) score represents relative sizes of central and peripheral regions of colony PMID:20543849
- CAALFM_C112740WA: null, homozygous diploid, systematic mutation set, solid Spider medium, Morphology (M) score represents relative sizes of central and peripheral regions of colony PMID:20543849
- TUP1: null, heterozygous diploid, classical genetics, both white and opaque cells PMID:16313617
- CAALFM_C105320CA: null, homozygous diploid, systematic mutation set, solid Spider medium, Morphology (M) score represents relative sizes of central and peripheral regions of colony PMID:20543849
- STE2: null, homozygous diploid, systematic mutation set, solid Spider medium, Morphology (M) score represents relative sizes of central and peripheral regions of colony PMID:20543849
- XOG1: null, homozygous diploid, systematic mutation set, solid Spider medium, Morphology (M) score represents relative sizes of central and peripheral regions of colony PMID:20543849
- SGT1: null, homozygous diploid, systematic mutation set, solid Spider medium, Morphology (M) score represents relative sizes of central and peripheral regions of colony PMID:20543849
- OPT6: null, homozygous diploid, systematic mutation set, solid Spider medium, Morphology (M) score represents relative sizes of central and peripheral regions of colony PMID:20543849
- PGA18: null, homozygous diploid, systematic mutation set, solid Spider medium, Morphology (M) score represents relative sizes of central and peripheral regions of colony PMID:20543849
- DUR35: null, homozygous diploid, systematic mutation set, solid Spider medium, Morphology (M) score represents relative sizes of central and peripheral regions of colony PMID:20543849
- SDD3: null, homozygous diploid, systematic mutation set, solid Spider medium, Morphology (M) score represents relative sizes of central and peripheral regions of colony PMID:20543849
- CAALFM_C405580CA: null, homozygous diploid, systematic mutation set, solid Spider medium, Morphology (M) score represents relative sizes of central and peripheral regions of colony PMID:20543849
- ZCF8 (Zcf8p): null, homozygous diploid, systematic mutation set, solid Spider medium, Morphology (M) score represents relative sizes of central and peripheral regions of colony PMID:20543849
- CAALFM_C402210WA (uncharacterized protein): null, homozygous diploid, systematic mutation set, solid Spider medium, Morphology (M) score represents relative sizes of central and peripheral regions of colony PMID:20543849
- GPD2: null, homozygous diploid, systematic mutation set, solid Spider medium, Morphology (M) score represents relative sizes of central and peripheral regions of colony PMID:20543849
- YCP4 (flavodoxin-like fold family protein): null, homozygous diploid, systematic mutation set, solid Spider medium, Morphology (M) score represents relative sizes of central and peripheral regions of colony PMID:20543849
- CAALFM_C109780CA: null, homozygous diploid, systematic mutation set, solid Spider medium, Morphology (M) score represents relative sizes of central and peripheral regions of colony PMID:20543849
- MNN13: null, homozygous diploid, systematic mutation set, solid Spider medium, Morphology (M) score represents relative sizes of central and peripheral regions of colony PMID:20543849
- MDJ2 (Mdj2p): null, homozygous diploid, systematic mutation set, solid Spider medium, Morphology (M) score represents relative sizes of central and peripheral regions of colony PMID:20543849
- MEC3: null, homozygous diploid, systematic mutation set, solid Spider medium, Morphology (M) score represents relative sizes of central and peripheral regions of colony PMID:20543849
- STE13: null, homozygous diploid, systematic mutation set, solid Spider medium, Morphology (M) score represents relative sizes of central and peripheral regions of colony PMID:20543849
- CAALFM_C401090CA (uncharacterized protein): null, homozygous diploid, systematic mutation set, solid Spider medium, Morphology (M) score represents relative sizes of central and peripheral regions of colony PMID:20543849
- CAALFM_C400190WA: null, homozygous diploid, systematic mutation set, solid Spider medium, Morphology (M) score represents relative sizes of central and peripheral regions of colony PMID:20543849
- CAALFM_CR05210WA: null, homozygous diploid, systematic mutation set, solid Spider medium, Morphology (M) score represents relative sizes of central and peripheral regions of colony PMID:20543849
- CAALFM_C306150WA (uncharacterized protein): null, homozygous diploid, systematic mutation set, solid Spider medium, Morphology (M) score represents relative sizes of central and peripheral regions of colony PMID:20543849
- PGA4: null, homozygous diploid, systematic mutation set, solid Spider medium, Morphology (M) score represents relative sizes of central and peripheral regions of colony PMID:20543849
- NMD5: null, homozygous diploid, systematic mutation set, solid Spider medium, Morphology (M) score represents relative sizes of central and peripheral regions of colony PMID:20543849
- SOX2: null, homozygous diploid, systematic mutation set, solid Spider medium, Morphology (M) score represents relative sizes of central and peripheral regions of colony PMID:20543849
- FIG1: null, homozygous diploid, systematic mutation set, solid Spider medium, Morphology (M) score represents relative sizes of central and peripheral regions of colony PMID:20543849
- PIN4: null, homozygous diploid, systematic mutation set, solid Spider medium, Morphology (M) score represents relative sizes of central and peripheral regions of colony PMID:20543849
- CAALFM_C208990CA: null, homozygous diploid, systematic mutation set, solid Spider medium, Morphology (M) score represents relative sizes of central and peripheral regions of colony PMID:20543849
- EMC9: null, homozygous diploid, systematic mutation set, solid Spider medium, Morphology (M) score represents relative sizes of central and peripheral regions of colony PMID:20543849
- FGR17: null, homozygous diploid, systematic mutation set, solid Spider medium, Morphology (M) score represents relative sizes of central and peripheral regions of colony PMID:20543849
- CAALFM_C700910CA: null, homozygous diploid, systematic mutation set, solid Spider medium, Morphology (M) score represents relative sizes of central and peripheral regions of colony PMID:20543849
- CAALFM_C303680WA: null, homozygous diploid, systematic mutation set, solid Spider medium, Morphology (M) score represents relative sizes of central and peripheral regions of colony PMID:20543849
- ESC4: null, homozygous diploid, systematic mutation set, solid Spider medium, Morphology (M) score represents relative sizes of central and peripheral regions of colony PMID:20543849
- CAALFM_C110340WA: null, homozygous diploid, systematic mutation set, solid Spider medium, Morphology (M) score represents relative sizes of central and peripheral regions of colony PMID:20543849
- CAALFM_C107640CA: null, homozygous diploid, systematic mutation set, solid Spider medium, Morphology (M) score represents relative sizes of central and peripheral regions of colony PMID:20543849
- IFF11: null, homozygous diploid, systematic mutation set, solid Spider medium, Morphology (M) score represents relative sizes of central and peripheral regions of colony PMID:20543849
- CYB5: null, homozygous diploid, systematic mutation set, solid Spider medium, Morphology (M) score represents relative sizes of central and peripheral regions of colony PMID:20543849
- PDK2: null, homozygous diploid, systematic mutation set, solid Spider medium, Morphology (M) score represents relative sizes of central and peripheral regions of colony PMID:20543849
- CAALFM_C305550CA: null, homozygous diploid, systematic mutation set, solid Spider medium, Morphology (M) score represents relative sizes of central and peripheral regions of colony PMID:20543849
- ASM3: null, homozygous diploid, systematic mutation set, solid Spider medium, Morphology (M) score represents relative sizes of central and peripheral regions of colony PMID:20543849
- CAALFM_CR09990WA (uncharacterized protein): null, homozygous diploid, systematic mutation set, solid Spider medium, Morphology (M) score represents relative sizes of central and peripheral regions of colony PMID:20543849
- CAALFM_CR06230WA (uncharacterized protein): null, homozygous diploid, systematic mutation set, solid Spider medium, Morphology (M) score represents relative sizes of central and peripheral regions of colony PMID:20543849
- DFG10: null, homozygous diploid, systematic mutation set, solid Spider medium, Morphology (M) score represents relative sizes of central and peripheral regions of colony PMID:20543849
- CAALFM_C106200WA: null, homozygous diploid, systematic mutation set, solid Spider medium, Morphology (M) score represents relative sizes of central and peripheral regions of colony PMID:20543849
- CAALFM_C303080WA: null, homozygous diploid, systematic mutation set, solid Spider medium, Morphology (M) score represents relative sizes of central and peripheral regions of colony PMID:20543849
- FRP1: null, homozygous diploid, systematic mutation set, solid Spider medium, Morphology (M) score represents relative sizes of central and peripheral regions of colony PMID:20543849
- CAALFM_C703260CA: null, homozygous diploid, systematic mutation set, solid Spider medium, Morphology (M) score represents relative sizes of central and peripheral regions of colony PMID:20543849
- HSX11: null, homozygous diploid, systematic mutation set, solid Spider medium, Morphology (M) score represents relative sizes of central and peripheral regions of colony PMID:20543849
- PEX4 (E2 ubiquitin-protein ligase peroxin 4): null, homozygous diploid, systematic mutation set, solid Spider medium, Morphology (M) score represents relative sizes of central and peripheral regions of colony PMID:20543849
- LIP6: null, homozygous diploid, systematic mutation set, solid Spider medium, Morphology (M) score represents relative sizes of central and peripheral regions of colony PMID:20543849
- ICE2: null, homozygous diploid, systematic mutation set, solid Spider medium, Morphology (M) score represents relative sizes of central and peripheral regions of colony PMID:20543849
- LRO1: null, homozygous diploid, systematic mutation set, solid Spider medium, Morphology (M) score represents relative sizes of central and peripheral regions of colony PMID:20543849
- FET99: null, homozygous diploid, systematic mutation set, solid Spider medium, Morphology (M) score represents relative sizes of central and peripheral regions of colony PMID:20543849
- CAALFM_C400680WA: null, homozygous diploid, systematic mutation set, solid Spider medium, Morphology (M) score represents relative sizes of central and peripheral regions of colony PMID:20543849
- CAALFM_CR02120CA: null, homozygous diploid, systematic mutation set, solid Spider medium, Morphology (M) score represents relative sizes of central and peripheral regions of colony PMID:20543849
- CAALFM_CR01340WA: null, homozygous diploid, systematic mutation set, solid Spider medium, Morphology (M) score represents relative sizes of central and peripheral regions of colony PMID:20543849
- CAALFM_C111020WA: null, homozygous diploid, systematic mutation set, solid Spider medium, Morphology (M) score represents relative sizes of central and peripheral regions of colony PMID:20543849
- JEM1: null, homozygous diploid, systematic mutation set, solid Spider medium, Morphology (M) score represents relative sizes of central and peripheral regions of colony PMID:20543849
- DCK2: null, homozygous diploid, systematic mutation set, solid Spider medium, Morphology (M) score represents relative sizes of central and peripheral regions of colony PMID:20543849
- CAALFM_C106720CA: null, homozygous diploid, systematic mutation set, solid Spider medium, Morphology (M) score represents relative sizes of central and peripheral regions of colony PMID:20543849
- LSC2: null, homozygous diploid, systematic mutation set, solid Spider medium, Morphology (M) score represents relative sizes of central and peripheral regions of colony PMID:20543849
- CHT2: null, homozygous diploid, systematic mutation set, solid Spider medium, Morphology (M) score represents relative sizes of central and peripheral regions of colony PMID:20543849
- CAALFM_C602140WA: null, homozygous diploid, systematic mutation set, solid Spider medium, Morphology (M) score represents relative sizes of central and peripheral regions of colony PMID:20543849
- FGR51: null, homozygous diploid, systematic mutation set, solid Spider medium, Morphology (M) score represents relative sizes of central and peripheral regions of colony PMID:20543849
- CSA1: null, homozygous diploid, systematic mutation set, solid Spider medium, Morphology (M) score represents relative sizes of central and peripheral regions of colony PMID:20543849
- CAALFM_C200650WA: null, homozygous diploid, systematic mutation set, solid Spider medium, Morphology (M) score represents relative sizes of central and peripheral regions of colony PMID:20543849
- CAALFM_C105160CA: null, homozygous diploid, systematic mutation set, solid Spider medium, Morphology (M) score represents relative sizes of central and peripheral regions of colony PMID:20543849
- CAALFM_CR08720WA: null, homozygous diploid, systematic mutation set, solid Spider medium, Morphology (M) score represents relative sizes of central and peripheral regions of colony PMID:20543849
- RGA2: null, homozygous diploid, systematic mutation set, solid Spider medium, Morphology (M) score represents relative sizes of central and peripheral regions of colony PMID:20543849
- CAALFM_C600940CA: null, homozygous diploid, systematic mutation set, solid Spider medium, Morphology (M) score represents relative sizes of central and peripheral regions of colony PMID:20543849
- FMO2 (Fmo2p): null, homozygous diploid, systematic mutation set, solid Spider medium, Morphology (M) score represents relative sizes of central and peripheral regions of colony PMID:20543849
- CAP1: null, homozygous diploid, systematic mutation set, solid Spider medium, Morphology (M) score represents relative sizes of central and peripheral regions of colony PMID:20543849
- CAALFM_C301260CA: null, homozygous diploid, systematic mutation set, solid Spider medium, Morphology (M) score represents relative sizes of central and peripheral regions of colony PMID:20543849
- KRE62: null, homozygous diploid, systematic mutation set, solid Spider medium, Morphology (M) score represents relative sizes of central and peripheral regions of colony PMID:20543849
- PRN1: null, homozygous diploid, systematic mutation set, solid Spider medium, Morphology (M) score represents relative sizes of central and peripheral regions of colony PMID:20543849
- PIR1: null, homozygous diploid, systematic mutation set, solid Spider medium, Morphology (M) score represents relative sizes of central and peripheral regions of colony PMID:20543849
- OCA6: null, homozygous diploid, systematic mutation set, solid Spider medium, Morphology (M) score represents relative sizes of central and peripheral regions of colony PMID:20543849
- CAALFM_C300210CA: null, homozygous diploid, systematic mutation set, solid Spider medium, Morphology (M) score represents relative sizes of central and peripheral regions of colony PMID:20543849
- CAALFM_C302120WA: null, homozygous diploid, systematic mutation set, solid Spider medium, Morphology (M) score represents relative sizes of central and peripheral regions of colony PMID:20543849
- CAALFM_C105440CA: null, homozygous diploid, systematic mutation set, solid Spider medium, Morphology (M) score represents relative sizes of central and peripheral regions of colony PMID:20543849
- TOK1: null, homozygous diploid, systematic mutation set, solid Spider medium, Morphology (M) score represents relative sizes of central and peripheral regions of colony PMID:20543849
- MNN14: null, homozygous diploid, systematic mutation set, solid Spider medium, Morphology (M) score represents relative sizes of central and peripheral regions of colony PMID:20543849
- PRN4: null, homozygous diploid, systematic mutation set, solid Spider medium, Morphology (M) score represents relative sizes of central and peripheral regions of colony PMID:20543849
- KAR2: null, homozygous diploid, systematic mutation set, solid Spider medium, Morphology (M) score represents relative sizes of central and peripheral regions of colony PMID:20543849
- FMP27: null, homozygous diploid, systematic mutation set, solid Spider medium, Morphology (M) score represents relative sizes of central and peripheral regions of colony PMID:20543849
- HAK1: null, homozygous diploid, systematic mutation set, solid Spider medium, Morphology (M) score represents relative sizes of central and peripheral regions of colony PMID:20543849
- AOX1 (Aox1p): null, homozygous diploid, systematic mutation set, solid Spider medium, Morphology (M) score represents relative sizes of central and peripheral regions of colony PMID:20543849
- MID1: null, homozygous diploid, systematic mutation set, solid Spider medium, Morphology (M) score represents relative sizes of central and peripheral regions of colony PMID:20543849
- MIG2: null, homozygous diploid, systematic mutation set, solid Spider medium, Morphology (M) score represents relative sizes of central and peripheral regions of colony PMID:20543849
- ZCF22: null, homozygous diploid, systematic mutation set, solid Spider medium, Morphology (M) score represents relative sizes of central and peripheral regions of colony PMID:20543849
- RAD18: null, homozygous diploid, systematic mutation set, solid Spider medium, Morphology (M) score represents relative sizes of central and peripheral regions of colony PMID:20543849
- TRY4: null, homozygous diploid, systematic mutation set, solid Spider medium, Morphology (M) score represents relative sizes of central and peripheral regions of colony PMID:20543849
- CCC1: null, homozygous diploid, systematic mutation set, solid Spider medium, Morphology (M) score represents relative sizes of central and peripheral regions of colony PMID:20543849
- IFF4 (Iff4p): null, homozygous diploid, systematic mutation set, solid Spider medium, Morphology (M) score represents relative sizes of central and peripheral regions of colony PMID:20543849
- ALS5: null, homozygous diploid, systematic mutation set, solid Spider medium, Morphology (M) score represents relative sizes of central and peripheral regions of colony PMID:20543849
- CAALFM_C203780CA: null, homozygous diploid, systematic mutation set, solid Spider medium, Morphology (M) score represents relative sizes of central and peripheral regions of colony PMID:20543849
- RBT4: null, homozygous diploid, systematic mutation set, solid Spider medium, Morphology (M) score represents relative sizes of central and peripheral regions of colony PMID:20543849
- CAALFM_C600630WA (uncharacterized protein): null, homozygous diploid, systematic mutation set, solid Spider medium, Morphology (M) score represents relative sizes of central and peripheral regions of colony PMID:20543849
- CAALFM_C108860CA: null, homozygous diploid, systematic mutation set, solid Spider medium, Morphology (M) score represents relative sizes of central and peripheral regions of colony PMID:20543849
- CAALFM_C503690WA: null, homozygous diploid, systematic mutation set, solid Spider medium, Morphology (M) score represents relative sizes of central and peripheral regions of colony PMID:20543849
- SIZ1: null, homozygous diploid, systematic mutation set, solid Spider medium, Morphology (M) score represents relative sizes of central and peripheral regions of colony PMID:20543849
- CAALFM_CR09090CA: null, homozygous diploid, systematic mutation set, solid Spider medium, Morphology (M) score represents relative sizes of central and peripheral regions of colony PMID:20543849
- CAALFM_C306990WA: null, homozygous diploid, systematic mutation set, solid Spider medium, Morphology (M) score represents relative sizes of central and peripheral regions of colony PMID:20543849
- NIK1: null, homozygous diploid, systematic mutation set, solid Spider medium, Morphology (M) score represents relative sizes of central and peripheral regions of colony PMID:20543849
- FGR10: null, homozygous diploid, systematic mutation set, solid Spider medium, Morphology (M) score represents relative sizes of central and peripheral regions of colony PMID:20543849
- PTC5: null, homozygous diploid, systematic mutation set, solid Spider medium, Morphology (M) score represents relative sizes of central and peripheral regions of colony PMID:20543849
- CAALFM_C106660WA: null, homozygous diploid, systematic mutation set, solid Spider medium, Morphology (M) score represents relative sizes of central and peripheral regions of colony PMID:20543849
- CAALFM_C401120CA: null, homozygous diploid, systematic mutation set, solid Spider medium, Morphology (M) score represents relative sizes of central and peripheral regions of colony PMID:20543849
- KAR4: null, homozygous diploid, systematic mutation set, solid Spider medium, Morphology (M) score represents relative sizes of central and peripheral regions of colony PMID:20543849
- CAALFM_CR06100CA: null, homozygous diploid, systematic mutation set, solid Spider medium, Morphology (M) score represents relative sizes of central and peripheral regions of colony PMID:20543849

Further genes annotated to more specific terms (1):
CNH1
